PMC9133742-Table1.XLSX-sva-up
Homo sapiens, Enrichr library Rummagene signatures

Study: PMC9133742
Set type: gene sets mined from supplementary tables of open-access papers
Resource: https://rummagene.com/

Labelled up (530):
NCBP1, TSPAN8, PIWIL4, FMO3, ZBTB16, NME3, CCDC68, COL22A1, IRF6, SESN1, EIF2S3B, PLCB1, RBM43, MMP28, SLITRK4, PIK3R1, ZNF334, SLC24A1, CES1, PLPPR4, ALDH1A1, PNMA8A, ACOT4, LPIN1, ADIPOQ,
CACNA2D1, SENP8, TRMT5, IL17D, TMEM100, FMO2, CCND1, PENK, SLC2A12, TNNT1, FUT4, PTPRN2, KIR2DS5, KLHL13, C6, ASPN, SMARCA2, OLFML1, PRRT2, PLCB4, APOA1, DHRS11, TSPAN7, GPR171, FOXO1,
CCDC121, ZNF99, NUDT11, DGAT2, NT5E, ASPA, SHC4, RAPGEF4, ARRDC3, ZNF268, NRK, MFAP5, C1QTNF7, SOWAHA, CYP46A1, ATP6V1G2, MDK, SLC6A1, CLTRN, BRCA1, GAB3, ADH1A, MBD3L2B, NFASC, WNT7A,
ULK2, FBLN5, NPPA, IRAK1BP1, AK5, EFHC1, SLC16A4, BMX, TAF1C, TNNI3K, DDO, KIR2DL3, LTBP3, NPR3, COL4A5, PTGDR2, RHNO1, PI16, MME, SSMEM1, PPDPF, SMAP2, SNCAIP, CTF1, FIBIN,
KIF17, OLFM1, MESP1, NME5, CCDC80, ITGA8, CDK5, RLN2, ZNF704, CRISPLD1, GTF3C5, THBS4, EEA1, MLLT3, SCN7A, F3, ARHGAP32, PCOLCE2, TM6SF1, BEX1, GZMA, EHHADH, STAMBPL1, CDHR3, ZNF136,
TNFRSF10C, CXCR2, SH3TC2, GHR, SOCS4, PRMT7, FAP, OGDHL, SLC16A9, CD2, CTDSPL, KIR2DP1, EPHA3, PDK4, GDF10, ATXN7L1, HLF, CNTN4, ADGRB1, ZNF780B, USP51, KCNA5, CCDC141, TUBE1, PLEKHH2,
COL4A4, PAX9, NUDT10, SPINK4, PCDHB5, MOXD1, EFCAB3, EXOSC3, HTR2B, SNCA, MNS1, HS3ST3A1, RLN1, DOK6, WDR48, MBD3L2, TXNIP, ANKRD44, HSD17B8, DKK2, FXYD4, DNMT3B, PODN, FNDC1, LUM,
HBB, PLEKHB1, LY75, CCDC191, CYBRD1, GK2, PABPC4L, PDE1A, UNC80, NAAA, RORA, DDIT4, PDCD4, FPGT-TNNI3K, KRT2, LSP1, SLC22A10, EIF2S3, CRHBP, SP4, SRBD1, FHL5, RBP4, MPHOSPH9, SLC26A4,
EBF1, ROBO3, FAM161B, GABRB1, VSTM4, INTU, PCSK5, KIR2DL2, CLIC3, IQGAP2, TRIL, OMD, ENPP5, PLIN1, FBXO40, RPP30, NOX4, SPATA18, RAPSN, CCL5, NEGR1, CCR8, ANGPTL1, BUB3, MMRN1,
ZEB1, MBD3L4, LRRK2, HMGB2, CRY2, KIR2DL4, ADAMTS5, PACRG, DHFR, ZNF729, ABCD2, RGCC, TXLNB, GZMB, SLC25A27, ZNF107, RANBP3L, SPATA6, MSS51, XRN1, TMEM200A, SLC22A25, YPEL1, LTC4S, PTPN21,
HAPLN1, MBD3L3, ZNF575, CD3D, ABHD11, PTPRR, FAM13C, SUSD5, ESR1, PABPC5, ZMAT1, PDGFD, FBLN1, MATN2, KATNAL1, LY75-CD302, NDC80, LMOD2, KCNJ1, ST8SIA5, STAT4, WDR31, NAPEPLD, CPM, TRIM29,
BBS10, LSMEM2, RXRG, TET1, SCN2B, NAP1L3, CSF1R, ECM2, PLD1, CYS1, CCDC3, MAMDC2, MBD3L5, CLK4, MFAP4, CASTOR1, FAM161A, LOX, P2RY14, NLRX1, MCM4, HSD17B11, MAP2, FBXL22, SLC40A1,
TM7SF2, COPZ2, ZNF827, GLT8D2, APCDD1, CCDC34, AZIN1, HEMK2, BMP4, ZFP37, COL14A1, CA3, PAPLN, KIR2DS4, CFAP61, HTRA1, P2RY13, EPHX2, FZD7, ADH1B, DNAJC13, RGS7BP, DBT, SFRP4, TNFRSF10D,
SYNPO2L, SPEF2, ALDH5A1, RHOBTB1, ENAM, IGFBP5, PLEKHA6, KIR3DL1, IL7R, TMEM254, CHRDL1, APLP1, KIT, CPT2, TMEM209, SRSF6, AEBP1, LRRC34, DHTKD1, CTSK, CENPA, FBXL2, TNFRSF10B, KCNN3, RALYL,
MYRIP, TNFRSF10A, SCN3A, DPT, GPC3, FREM1, NHLRC3, FMOD, SNRK, ADH1C, KCNS1, CDO1, IDS, RASSF4, BCL11B, HBD, NTNG2, POMK, LDOC1, KLHDC9, NPC1L1, HSPA2, GZMH, RASL11B, NKAIN4,
EPB41L2, PTPN20, CPA3, MYOC, SELENOP, HELQ, PROS1, CD69, DUSP19, FGF1, GPR34, MXRA8, SOCS2, RERGL, THNSL1, CPE, FCHO2, MRPS25, CCL24, NECAB1, SEC16B, FAM216B, HMCN1, FRZB, RP1,
CTTNBP2, LMO3, RNASE6, C1QTNF2, PRELP, SLC60A1, GPAM, LIAS, TMEM182, BAIAP2, KIR3DL2, PCDH19, ZNF780A, ABCA6, RABGAP1L, MGARP, ZNF24, BEX2, KIR2DS3, NAP1L5, RNASE4, CFH, OMA1, TMEM71, MTURN,
JCHAIN, CDKN1B, KIR3DP1, ZNF484, SEZ6L, PTPDC1, CFAP263, UBE4B, KIR3DL3, KIR2DL5B, SDSL, VSNL1, SMOC2, AGTR1, SULF1, MEOX2, ODC1, SLC24A3, MAP6, ANKRD29, CFAP69, IGFBP3, CCL21, G2E3, ZNF471,
IMMP1L, KIR2DS1, SERPINI1, TMEM140, FBLN2, TNMD, HMGN2, KIR3DS1, FAXDC2, LMOD1, KLRB1, HOMER2, COMP, OGN, PLSCR4, IFI44L, DSC1, VAPB, ANGPTL7, KIR2DL1, PTGDR, ARFGEF3, TZMP1, TTC9, ENOX1,
MDH1B, KIR2DL5A, EIF5A2, CYP4B1, SLC22A9, USP9Y, SEMA4D, CEP126, SYCE1, STK33, TTC14, LTBP2, ZMYND12, GABPA, GNG8, BMP2, NLRC3, CCDC146, ZNF208, COL8A1, NPTXR, ISLR, NFE2L1, NUP62CL, BMP6,
ZNF333, IFT80, ZNF91, FAT2, DHX57, SCUBE2, CES1P1, KLRD1, MEST, TXNDC16, KIR2DS2, CXCR4, PHLDA1, ABCG2, DHFR2, CASR, QPCT, CTSO, PTPN3, NAP1L2, SFRP1, TSC22D3, IGSF10, PLXNC1, IPO8,
ZNF3, SCN4B, SHISA2, LRRC17, CRYM
